# Pum1

Organism: Mus musculus
Source: miEAA, miRTarBase mature

microRNAs (2):
mmu-miR-17-5p, mmu-miR-340-5p
